Organism: Homo sapiens
Source: Gene Ontology annotations
Aspect: biological process
Evidence codes: IEA electronic annotation; IMP mutant phenotype; TAS traceable author statement

Genes annotated directly (3):
- BIRC2 (baculoviral IAP repeat containing 2): involved in, TAS PMID:20888210; IEA
- BIRC3 (baculoviral IAP repeat containing 3): involved in, TAS PMID:20888210; IEA
- NOP53 (NOP53 ribosome biogenesis factor): involved in, IMP PMID:27824081

Further genes annotated to more specific terms (20):
- ANKRD17 (ankyrin repeat domain 17)
- C1QBP (complement C1q binding protein)
- DDX60 (DExD/H-box helicase 60)
- DHX35 (DEAH-box helicase 35)
- DHX58 (DExH-box helicase 58)
- GPATCH3 (G-patch domain containing 3)
- HDAC6 (histone deacetylase 6)
- NLRX1 (NLR family member X1)
- NPLOC4 (NPL4 homolog, ubiquitin recognition factor)
- OASL (2'-5'-oligoadenylate synthetase like)
- PUM1 (pumilio RNA binding family member 1)
- PUM2 (pumilio RNA binding family member 2)
- RNF125 (ring finger protein 125)
- SEC14L1 (SEC14 like lipid binding 1)
- TRIM15 (tripartite motif containing 15)
- UFD1 (ubiquitin recognition factor in ER associated degradation 1)
- USP15 (ubiquitin specific peptidase 15)
- USP17L2 (ubiquitin specific peptidase 17 like family member 2)
- ZC3HAV1 (zinc finger CCCH-type containing, antiviral 1)
- ZCCHC3 (zinc finger CCHC-type containing 3)

GO term: regulation of RIG-I signaling pathway
Any process that modulates the frequency, rate or extent of the RIG-I signaling pathway.
Identifier: GO:0039535
Synonyms: regulation of DDX58 signaling pathway; regulation of retinoic acid inducible gene I signaling pathway; regulation of RIG-I signalling pathway
Parent terms: is a regulation of cytoplasmic pattern recognition receptor signaling pathway
Regulates: regulates RIG-I signaling pathway
Child terms with annotated genes: negative regulation of RIG-I signaling pathway (8); positive regulation of RIG-I signaling pathway (13)
